Set: 17297478-SuppTable2
Species: Homo sapiens
Database: Harmonizome dataset GeneSigDB Published Gene Signatures
Study: PMID:17297478
Link: http://genesigdb.org/genesigdb/signaturedetail.jsp?signatureId=17297478-SuppTable2
Set type: PubMedID
Association: gene-PubMedID associations by PubMedID of publication reporting gene signature
Measurement: association by data aggregation

Genes (309):
SNX10, PIP5K1B, DOT1L, SMDT1, HSD17B2, RHPN2, PIK3R5, NID2, GPC6, C3AR1, NDUFA7, GSDME, CPE, C9orf152, SPARC, GOLM1, NT5E, LPL, NREP, FGF2, POSTN, WNT2, CCDC88A, CHCHD5, NIPBL,
DDT, CDH11, UBE2QL1, PRRX1, CA2, ADH1C, TIMP3, PRSS3, STC2, ODAM, ANGPT2, IGF2BP3, ZNF638, ADAM12, MSR1, THBS4, BTNL8, ARL4C, ANOS1, IER5L, MGP, ABHD13, COL8A1, SPATA20, GMDS,
PLOD2, TRIM6, PRELP, TLR2, AKT3, TMPRSS2, CLRN3, REEP6, HEY1, INHBA, TPD52, KCNK10, DHRS11, ZNF423, CKMT1A, ZBTB7B, FSTL1, SPOCK1, COL15A1, PRSS2, HLA-DQB1, VPS28, VILL, ALDH1L2, PDCD6,
PLA2G7, FMO2, TPRG1, CES2, PTPRN2, MAFB, LAMA2, COL12A1, CDC42EP5, RIMKLB, NUAK1, FN1, DERL1, RGS8, MTCL1, PLAAT2, GPNMB, ALDOB, GAS1, GSDMB, RER1, SULF1, TMEM45A, JMY, MAGEH1,
IGFBP3, HBA1, MMP11, HAVCR2, TWIST1, BCL2L15, XRCC4, CALD1, COL3A1, LTBP2, CLDN23, ESCO2, TRPC1, LGALS4, NAT1, ANTXR1, GCNT1, KCNE3, FBXO32, DPP3, IL24, TM4SF20, OTC, SLC2A3, PRELID3B,
RBMS1, PDGFC, CPNE8, ELAPOR1, WWTR1, ALOX5, POLD4, CST4, FAP, PRDM6, CD163, SNAI2, MYH10, SYBU, GXYLT2, COL4A1, SPP1, ARMCX1, COX8A, SLIT2, SSTR1, ABHD12, RPS27L, SFRP2, DDR2,
RFFL, VSIG2, PGBD1, SFRP4, EPHA4, WNK4, CCN4, PDE3A, CDK14, ST3GAL1, COL1A2, IBSP, AKR1C2, CHCHD10, C6orf58, PCBD1, FRMD6, SOHLH2, SST, GUCY1A1, AMIGO2, CFTR, BLVRB, STARD10, EDNRA,
FXYD3, NXN, IL1RAP, OCIAD1, EGFL6, REG4, CAV2, BCAT1, CTHRC1, BGN, ITGBL1, DANCR, HES2, QKI, ARFGEF3, ATP10B, ENTPD3, RAB31, HEPACAM2, MLPH, TMEM132A, TFF3, MOXD1, ISM1, NMU,
SERPINB1, GPA33, SLPI, SSNA1, CYP1B1, MAP3K4, CAPN13, APOC1, NTM, CLDN15, LOX, TMEM45B, AADAC, SLC1A3, GLIS2, SULT1A1, PLXDC2, SALL4, SENP8, AKR1C3, SOD2, PRADC1, CYB561D1, ADRA2A, AUTS2,
VSIG10L, FMO5, GP2, AXL, IL6, CRISPLD1, AK1, CLDN18, SLC4A4, GATA4, IFT57, RBM19, GCNT3, GOT1, DAB2, ARX, CENPV, ADAMTS12, HBB, FAM3D, SEPTIN11, THBS2, BLNK, MUC1, CYSTM1,
GFPT2, SPRED1, THBS1, CEMIP, ETHE1, BICD1, PLAU, CDH6, CHAC2, HMMR, CHST11, ACTL8, ESM1, DSE, COL5A2, LPCAT4, RARRES1, FNDC1, CMTM3, SNRNP25, TNFAIP6, CYC1, CEP170P1, COL11A1, SLC5A3,
TFF2, FBN1, TAFA5, EPN3, GNB4, XIST, NAT2, ABCG5, ABCG2, FARP1, NOX4, ISG20, EFEMP1, MS4A8, VCAN, SFMBT2, BTD, REG1A, ZNF532, S100P, CAPN9, PALM2AKAP2, MYEOV, COL10A1, CALML4,
TIAM1, CPS1, PCED1B, ALDH3A1, HGD, REG3A, BCL6, CA13, GDAP1
